POU1F1 (POU class 1 homeobox 1)
Homo sapiens, ChEA3 tissue library, lung

Content: genes co-expressed with the factor in samples of this tissue

Co-expressed genes (300):
RP11-815D16.1, RP11-348M3.6, OR1C1, RAP1BP2, CALM1P2, SLC5A4P1, MTCO3P24, AC015922.7, CNN2P3, RP11-589C21.2, SEPTIN7P4, RP5-981L23.2, GJA8, GMCL1P2, RPL37AP8, RP11-423F24.3, CDC14C, VTI1BP3, AC007908.1, TRBV20OR9-2, RP3-514P16.1, OR5M3, IFNA20P, HIGD1AP14, DEFB122,
HJV, RP11-325K19.2, AKR1C5P, RP11-1082I11.2, GTF2A1L, SKP1P3, CLUHP10, C1DP2, KLF7P1, IFNA13, RPL15P4, GNAT2, RP4-631H13.5, RP11-606P2.1, RP11-725G5.3, HMGN1P3, AC073850.6, ZFYVE9P1, HMGB1P29, RP11-777B9.4, RP11-128A6.3, WARS1P1, RP11-564C4.4, HSFX1, C1orf105,
BCAS2P1, FAM194C, AC115283.1, FTLP4, TSSK1A, PCMTD1P2, RP11-419M24.1, IL9, SVOPL, RAB41, PGBP, RP11-420K14.3, ST13P18, DEFB132, CTB-31N19.2, CTD-2384B9.1, WASF4P, NPFF, TXNDC2, RP11-554D14.4, TSPAN16, HMGB1P9, GABRA6, MAPK6P4, CTA-253N17.1,
DUX4L46, KB-1027C11.4, VN1R81P, ST13P4, VN1R82P, F13A1, IGHV3-75, OR2R1P, GYS2, RPL17P26, PGBDF, FTH1P24, AC073610.5, ACTG1P24, RP11-557J10.3, MTND1P9, ST13P3, GYPA, H4C10P, KRT18P52, RP11-115D7.3, RP11-1018J11.1, CTB-31N19.4, TMA16P1, PCMTD1P7,
RP11-49C9.2, FERP1, NLRP14, MARK2P4, KRT8P13, RP11-174O3.3, AC006116.13, RP11-115A15.2, RPL4P6, GPR88, INSRR, ATP8B5P, RTL9, CHTF8P1, SEPTIN7P5, RP11-397J20.1, CA5AP1, GSTA8P, H1-6, OR7E37P, TRBV8-2, RP11-14I17.1, PGPEP1L, GAPDHP20, GLULP4,
AC115617.2, EPB42, OIT3, BIN2P1, GOLGA2P9, PKD1L3, DDX11L8, ACTG1P1, H2BC16P, RDH12, RP11-694I15.7, RP11-599J14.2, OVOS2P, LLFOS-48D6.2, CTD-2587H24.4, CLEC9A, EGF, RP11-109L13.1, RFPL1, TPTE2P1, OSBP2, MROH2B, CTC-505O3.1, RP11-554D14.2, AC003989.4,
AC079325.6, RP11-1319K7.1, RP11-195E2.2, SH3BGRL2, FABP5P3, GYPE, ST13P19, ACCSL, SPANXN4, HMGB1P21, RPL23AP49, ITGB3, RPL38P4, YWHAZP3, RP11-413E6.11, NUDT13, MYOM1, KRT24, RFPL4AP6, PKMP3, RP11-259P15.3, RP11-719K4.7, RPS4XP19, HNRNPKP3, NCBP2L,
RP11-368N21.1, GCKR, UQCRHP2, PCNPP3, RP4-803A2.2, XKR3, RP11-296P7.4, TUBB1, RSU1P1, TRHR, AC139143.2, HDGFP1, RHEBP1, YWHAZP6, XK, PSMD4P1, E2F6P4, ELOVL7, RTN3P1, GSTO3P, ANO6, RBM11, ANK1, AC093616.4, HCG4P11,
RP11-69M1.4, GOLGA8Q, ZNF185, ARR3, DMTN, LGALSL, ELOBP1, TSSK1B, RP11-536C10.12, CR1L, ACTG1P19, PPIAP30, RP11-457I16.4, ARL15, GAS2, TMSB4Y, ACTG1P12, MFAP3L, AC103563.4, TBCAP3, METTL21EP, CALHM5, CD1E, THAP12P3, XXBAC-BPG32J3.20,
SCGB2B2, IGHV1OR15-3, FAM228A, TSPAN2, DDX18P1, GLRA4, HTATSF1P2, TMEM185A, NIPSNAP3B, YWHAZP2, PARP4P1, TRBV7-5, COLQ, RPS27AP2, LRRC37A6P, RAB27B, POPDC2, ACTG1P3, TLR5, HNRNPA3P10, EEF1E1-BLOC1S5, TLK1, RAB31, WASF3, ADGRF5P1,
GPX1P2, MFSD2B, HPSE, DGKG, GUCY1B1, MPL, HMGB1P14, AURKC, MTCO2P2, CAPN11, C9orf153, AP003068.18, RP11-736I10.2, TMEM221, HSPA8P19, TDRP, PLAAT1, RP11-100N21.1, PGRMC1, ZNF792, LOXL3, CA1, MEIS3P2, RP11-167N24.3, ERC2,
SULT4A1, HBE1, MRAP2, ITGA2B, EHD3, EIF1P3, HEATR9, BMS1P9, B4GALT6, LIMS1, VCL, ABCC4, SELP, ALOX12, ACTBP7, CHRNG, PLEKHA8P1, NAP1L1P3, RP11-690C23.5, PLPP7, HBQ1, UBE2V1P2, RP11-578C11.2, SNAP23, C16orf86
